Organism: Homo sapiens
Source: Harmonizome dataset Phosphosite Textmining Biological Term Annotations
Set type: biological term
Association: protein-biological term associations by occurrence of biological term in abstracts of publications describing phosphosite on protein
Measurement: association by text-mining

Genes (583):
AANAT, ABCC9, ABI1, ABL1, ACACA, ACE, ACO1, ACTN1, ADAM17, ADCY6, ADORA3, ADRB2, AGTR1, AHR, AICDA, AIP, AKAP12, AKAP9, AKT1, AKT1S1, ALK, ALOX5, AMPH, ANXA2, APBB1,
APC, APEX1, APP, AQP2, AQP5, AR, ARFGEF1, ARHGAP22, ARHGAP33, ARHGDIA, ARRB1, ASS1, ATF2, ATM, ATP1A1, ATP7B, ATR, AURKA, AURKB, AVPR2, AXIN1, BAD, BAK1, BBC3, BCL2,
BCL2L1, BDKRB2, BIRC5, BMP15, BRAF, BRCA1, BTK, BUB1B, CABP4, CACNA1B, CACNA1C, CACNA1E, CACNA1H, CALD1, CALM1, CAMK2A, CAMKK1, CAMKK2, CAPN2, CARHSP1, CASP6, CASQ2, CASR, CAV1, CAV2,
CCND1, CCNE1, CCR2, CCR5, CD1D, CD300A, CD4, CD44, CD5, CD6, CDC25B, CDC25C, CDC27, CDCA5, CDCA8, CDH5, CDK1, CDK11B, CDK2, CDK9, CDKN1B, CDKN2D, CDX2, CEACAM1, CEBPA,
CEBPB, CERT1, CES1, CFL1, CFLAR, CFTR, CHEK1, CHEK2, CHN2, CHUK, CIITA, CITED2, CKAP2, CLDN5, CLDN7, CREB1, CREBBP, CRTC2, CRY1, CRYAB, CSF1R, CSF2RB, CSNK1E, CSNK2A1, CTBP1,
CTCF, CTNNB1, CTNND1, CTPS1, CYCS, DAB2IP, DAG1, DAPK1, DAPK2, DCK, DCTN1, DCX, DDX3X, DGKD, DMTN, DNM1, DNMT1, DOK1, DOK2, DPYSL2, DTL, DYNLL1, E2F4, ECT2, EGFR,
EIF2AK2, EIF2B5, EIF2S1, EIF4E, EIF4EBP1, EIF6, ELAVL1, ELK1, EMD, EP300, EPHA2, EPHB2, EPOR, EPS15, ERBB2, ERMN, ERRFI1, ESR1, ETS2, ETV1, EZH2, EZR, FECH, FER, FLCN,
FLNA, FLOT2, FLT3, FMR1, FOXO1, FOXO3, FOXO4, FSCN1, FSHR, FXYD1, G3BP1, GAB1, GABRG2, GAPDH, GATA1, GATA4, GCH1, GHR, GIT1, GJA1, GNA11, GNAQ, GOLGA2, GORASP1, GP1BA,
GRIA1, GRIK2, GRM7, GSK3A, GSK3B, GTF2B, GTF2I, GUCY1A1, GUK1, GYS1, GYS2, H1-4, H2AX, H2BC15, H2BC3, H3C1, HCK, HCLS1, HNRNPA1, HRH1, HSF1, HSPB1, HSPB6, HTR1A, HTT,
HVCN1, IBTK, ICAM1, IGF1R, IGFBP1, IKBKB, IKBKG, IL6ST, ILF3, INPP5D, INPPL1, INSR, IP6K2, IRF3, IRS1, IRS2, ITGA4, ITGB1, ITGB1BP1, ITGB2, ITGB4, ITPR1, ITPR2, JAK1, JAK2,
JAK3, JPH2, JUN, KCNA2, KCNA4, KCNC4, KCND2, KCNH2, KCNJ1, KCNMA1, KCNQ1, KDR, KIR3DL1, KIT, KLC1, KLC2, KLF16, KRT18, KRT8, KSR1, LAIR1, LAT, LCK, LCP1, LCP2,
LEF1, LEPR, LGALS3, LIG1, LIMK1, LIPE, LLGL1, LRRK1, LRRK2, LTA4H, LTB4R, LY9, MAP2K1, MAP2K2, MAP2K4, MAP3K11, MAP3K7, MAP3K8, MAPK1, MAPK14, MAPK3, MAPK7, MAPK8, MAPKAPK2, MAPT,
MARCKS, MARK2, MAX, MAZ, MCC, MCM3, MDM2, MDM4, MECP2, MEF2A, MEF2C, MET, MFN2, MGMT, MITF, MMP14, MORC2, MOS, MSN, MTMR2, MXD1, MYBL2, MYBPC3, MYC, MYD88,
MYH9, MYL12B, MYLK, MYOD1, NCAM1, NCF1, NCF4, NCOA3, NDUFS4, NEFL, NEFM, NEK6, NEUROD1, NF1, NF2, NFATC4, NFKB1, NFKBIA, NGEF, NKX3-1, NME1, NOS1, NOS3, NOX4, NOX5,
NPHS1, NPM1, NPR1, NPR2, NR1H4, NR1I2, NR1I3, NTRK1, NTRK2, NTSR2, NUP210, OPRD1, OPRK1, OPRM1, OSBP, P2RX2, PA2G4, PAG1, PAH, PAK1, PAK3, PARD3, PCNA, PDE10A, PDE5A,
PDGFRB, PDHA1, PDHA2, PDPK1, PDZK1, PELP1, PER1, PER2, PFKFB2, PGR, PGRMC1, PHOX2A, PICK1, PIK3R1, PIN1, PINK1, PIP4K2A, PITPNB, PITPNM1, PKLR, PKN1, PLA2G4A, PLCB3, PLCG1, PLCG2,
PLD2, PLIN1, PLN, PLSCR1, PML, PNPLA8, PNPT1, POLR2A, PPARG, PPP1R12A, PPP1R14A, PPP1R16B, PPP1R1A, PPP1R3A, PPP2CA, PPP2R5A, PRDX1, PRDX6, PRKAA1, PRKAA2, PRKAB1, PRKACA, PRKAR2A, PRKCA, PRKCB,
PRKCD, PRKCZ, PRKD1, PRKN, PRKRA, PRL, PRMT3, PRPF3, PTEN, PTK2, PTK2B, PTPN1, PTPN6, PTPN7, PTTG1IP, PXN, RACK1, RAD52, RAF1, RAG2, RANBP3, RARA, RASSF1, RB1, RBBP8,
RBL1, REL, RELA, RET, RGS10, RGS13, RGS14, RHBG, RHOB, RICTOR, RIGI, RIOK2, ROCK2, RPA2, RPS6, RPS6KA1, RPS6KA3, RPS6KA4, RPS6KB1, RPTOR, RRM2, RRN3, RUNX1, RUNX2, RXRA,
RYR1, RYR2, SCN10A, SCN8A, SCNN1A, SDC4, SET, SGO1, SH3BP2, SHC1, SHC3, SIK2, SIRPA, SIRT1, SKAP1, SLC10A1, SLC12A5, SLC12A6, SLC18A3, SLC1A2, SLC2A4, SLC40A1, SLC4A1, SLC4A4, SLC5A5,
SLC6A2, SLC6A3, SLC6A4, SLC9A3, SLC9A5, SMC1A, SMC3, SNAP25, SNCA, SNPH, SORBS1, SOS1, SP1, SPHK1, SPRY2, SPTLC1, SRC, SREBF1, SREBF2, SRF, SSH1, SSTR2, STAG2, STAP2, STAT1,
STAT2, STAT3, STAT5A, STAT5B, STK11, STK38, STK39, STK4, STXBP4, SUFU, SUPT5H, SYK, SYN3, TAL1, TBXA2R, TCF7L2, TEK, TERF1, TERF2, TERT, TFAM, TFAP2A, TGFB1I1, TH, THRB,
TLR4, TLR5, TNNI3, TNNT2, TOP2A, TP53, TP53BP1, TP63, TPD52, TRPC6, TRPV1, TRPV4, TRPV5, TTK, TYK2, UHRF1, UIMC1, ULK1, USF1, UTRN, VASP, VAV1, VIL1, VTN, WAS,
XRCC4, YWHAQ, YWHAZ, YY1, ZAP70, ZFP36L1, ZFYVE16, ZWINT

Gene list: amino-acid-substitution
